Organism: Mus musculus
Source: MSigDB 2026.2.Mm, GO biological process

Members (118):
- Abl1 (Abl proto-oncogene 1, non-receptor tyrosine kinase)
- Actg1 (actin, gamma, cytoplasmic 1)
- Actn1 (actinin, alpha 1)
- Actn2 (actinin alpha 2)
- Actn3 (actinin alpha 3)
- Acvrl1 (activin A receptor, type II-like 1)
- Ajuba (ajuba LIM protein)
- Ankrd28 (ankyrin repeat domain 28)
- Apod (apolipoprotein D)
- Arf6 (ARF GTPase 6)
- Arhgap6 (Rho GTPase activating protein 6)
- Bcl2 (B cell leukemia/lymphoma 2)
- Bcr (BCR activator of RhoGEF and GTPase)
- Camsap3 (calmodulin regulated spectrin-associated protein family, member 3)
- Capn2 (calpain 2)
- Cdh11 (cadherin 11)
- Cfl1 (cofilin 1, non-muscle)
- Cgnl1 (cingulin-like 1)
- Clasp1 (CLIP associating protein 1)
- Clasp2 (CLIP associating protein 2)
- Col16a1 (collagen, type XVI, alpha 1)
- Col17a1 (collagen, type XVII, alpha 1)
- Coro1c (coronin, actin binding protein 1C)
- Coro2b (coronin, actin binding protein, 2B)
- Cttn (cortactin)
- Cul5 (cullin 5)
- Dapk3 (death-associated protein kinase 3)
- Dlc1 (deleted in liver cancer 1)
- Dmtn (dematin actin binding protein)
- Dst (dystonin)
- Dusp22 (dual specificity phosphatase 22)
- Dusp3 (dual specificity phosphatase 3 (vaccinia virus phosphatase VH1-related))
- Efna5 (ephrin A5)
- Enpp2 (ectonucleotide pyrophosphatase/phosphodiesterase 2)
- Epb41l5 (erythrocyte membrane protein band 4.1 like 5)
- Epha3 (Eph receptor A3)
- Fam107a (family with sequence similarity 107, member A)
- Fermt2 (fermitin family member 2)
- Fmn1 (formin 1)
- Fn1 (fibronectin 1)
- Gpm6b (glycoprotein m6b)
- Grem1 (gremlin 1, DAN family BMP antagonist)
- Hrg (histidine-rich glycoprotein)
- Iqgap1 (IQ motif containing GTPase activating protein 1)
- Iqsec1 (IQ motif and Sec7 domain 1)
- Itga2 (integrin alpha 2)
- Itga5 (integrin alpha 5 (fibronectin receptor alpha))
- Itgav (integrin alpha V)
- Itgb1bp1 (integrin beta 1 binding protein 1)
- Itgb3 (integrin beta 3)
- Itgb4 (integrin beta 4)
- Kdr (kinase insert domain protein receptor)
- Lama3 (laminin, alpha 3)
- Lamc1 (laminin, gamma 1)
- Lamtor2 (late endosomal/lysosomal adaptor, MAPK and MTOR activator 2)
- Ldb1 (LIM domain binding 1)
- Limch1 (LIM and calponin homology domains 1)
- Lims1 (LIM and senescent cell antigen-like domains 1)
- Lrp1 (low density lipoprotein receptor-related protein 1)
- Macf1 (microtubule-actin crosslinking factor 1)
- Map4k4 (mitogen-activated protein kinase kinase kinase kinase 4)
- Mapre2 (microtubule-associated protein, RP/EB family, member 2)
- Mmp14 (matrix metallopeptidase 14 (membrane-inserted))
- Myh9 (myosin, heavy polypeptide 9, non-muscle)
- Myoc (myocilin)
- Nrp1 (neuropilin 1)
- Osbpl3 (oxysterol binding protein-like 3)
- Pak4 (p21 (RAC1) activated kinase 4)
- Pdpk1 (3-phosphoinositide dependent protein kinase 1)
- Peak1 (pseudopodium-enriched atypical kinase 1)
- Phldb2 (pleckstrin homology like domain, family B, member 2)
- Pik3r1 (phosphoinositide-3-kinase regulatory subunit 1)
- Pip5k1a (phosphatidylinositol-4-phosphate 5-kinase, type 1 alpha)
- Plec (plectin)
- Poldip2 (polymerase (DNA-directed), delta interacting protein 2)
- Ppm1f (protein phosphatase 1F (PP2C domain containing))
- Prickle1 (prickle planar cell polarity protein 1)
- Prkca (protein kinase C, alpha)
- Pten (phosphatase and tensin homolog)
- Ptk2 (PTK2 protein tyrosine kinase 2)
- Ptk2b (PTK2 protein tyrosine kinase 2 beta)
- Ptpn11 (protein tyrosine phosphatase, non-receptor type 11)
- Ptpra (protein tyrosine phosphatase receptor type A)
- Ptprj (protein tyrosine phosphatase receptor type J)
- Ptprk (protein tyrosine phosphatase receptor type K)
- Pxn (paxillin)
- Rab40c (Rab40C, member RAS oncogene family)
- Rab8b (RAB8B, member RAS oncogene family)
- Rac1 (Rac family small GTPase 1)
- Rcc2 (regulator of chromosome condensation 2)
- Rhod (ras homolog family member D)
- Rhou (ras homolog family member U)
- Rhpn1 (rhophilin, Rho GTPase binding protein 1)
- Rnf7 (ring finger protein 7)
- Rnf7l (ring finger protein 7 like)
- Rock1 (Rho-associated coiled-coil containing protein kinase 1)
- S100a10 (S100 calcium binding protein A10 (calpactin))
- Sdc4 (syndecan 4)
- Slk (STE20-like kinase)
- Smad3 (SMAD family member 3)
- Sorbs1 (sorbin and SH3 domain containing 1)
- Src (src proto-oncogene, non-receptor tyrosine kinase)
- Ston1 (stonin 1)
- Taok2 (TAO kinase 2)
- Tek (TEK receptor tyrosine kinase)
- Tesk2 (testis-specific kinase 2)
- Thsd1 (thrombospondin, type I, domain 1)
- Thy1 (thymus cell antigen 1, theta)
- Tln1 (talin 1)
- Tns1 (tensin 1)
- Tsc1 (TSC complex subunit 1)
- Tspan11 (tetraspanin 11)
- Vapa (vesicle-associated membrane protein, associated protein A)
- Vcl (vinculin)
- Vegfa (vascular endothelial growth factor A)
- Wdpcp (WD repeat containing planar cell polarity effector)
- Whamm (WAS protein homolog associated with actin, golgi membranes and microtubules)
- Wnt4 (WNT family member 4)

Gene list: GOBP_CELL_SUBSTRATE_JUNCTION_ORGANIZATION
cell-substrate junction organization
Exact source: GO:0150115
